# GTEx Prostate 20-29 vs 70-79

Organism: Homo sapiens
Source: Harmonizome dataset GTEx Tissue-Specific Aging Signatures
Set type: tissue sample
Association: gene-tissue sample associations by differential expression of gene across tissue samples
Measurement: gene expression by RNA-seq

aging signature described by "GTEx [Tissue] [Background Age] vs [Sample Age]" (Genotype Tissue Expression)

Increased expression (2):
EGR1 SLC2A3
